microRNA: hsa-miR-34c-5p
Species: Homo sapiens
Database: DIANA-TarBase v9

Targets supported by Chimeric fragments (2):
- ROMO1 (reactive oxygen species modulator 1)
- WDR74 (WD repeat domain 74)

Targets supported by HITS-CLIP (953):
ABCA3, ABCB10, ABCD2, ABHD16A, ABL1, ABLIM3, ABTB3, ACAA2, ACAD10, ACSL1, ACTR3, ACVR1B, ACVR2A, ACVR2B, ADAM10, ADAM19, ADAMTS9, ADCY3, ADCY5, ADRB2, AFG3L2, AFTPH, AGFG1, AGO4, AGTPBP1,
AIG1, AKAP13, AKAP9, AKT1, ALCAM, AMER1, ANK2, ANKHD1, ANKRD17, ANKRD50, ANO4, ANTXR2, ANXA2, ANXA6, AOX1, AP1AR, AP1S2, AP2B1, AP3D1, APBB2, APC2, APH1B, AQR, ARB2A, ARF4,
ARFGEF2, ARHGAP21, ARHGAP29, ARHGEF12, ARID2, ARID4B, ARIH1, ARK2C, ARL15, ARL4D, ARRDC3, ASH1L, ASS1, ASXL1, ATAD2, ATF4, ATL2, ATMIN, ATP11A, ATP1A3, ATP2B1, ATP2C1, ATP6V0A1, ATP6V1A, ATP6V1G2-DDX39B,
ATP7A, ATP8A2, ATR, ATRN, ATRNL1, ATXN1, ATXN1L, ATXN7L3, ATXN7L3B, B3GAT1, BACH1, BAZ1A, BAZ1B, BAZ2A, BBLN, BBX, BCAR3, BCL2, BHLHE40, BHLHE41, BIRC6, BMPR2, BPNT2, BRD4, BRD8,
BTAF1, BTBD7, C22orf39, C6orf62, CAB39, CACNA1C, CACUL1, CALU, CAMKK1, CAMSAP2, CAMTA1, CAP1, CAPRIN2, CASK, CASP6, CBX5, CCAR1, CCDC47, CCDC80, CCDC88C, CCND1, CCNT1, CCNT2, CD151, CD68,
CD82, CD99, CDC23, CDC42, CDCP1, CDH13, CDH18, CDH6, CDIPT, CDK12, CDK13, CDK17, CDK5R1, CDK9, CDKL5, CDS2, CDYL, CELF1, CELSR2, CEP126, CHD7, CHD9, CHMP4B, CHN1, CISD1,
CKAP5, CLDND1, CLIP4, CLSTN1, CMAS, CNKSR3, CNNM1, CNOT1, CNOT3, CNOT6, COL12A1, COL21A1, COL25A1, COL5A1, COL6A3, COPS6, CORO2B, COX14, COXFA4, CPD, CPQ, CPS1, CPT1A, CRACDL, CREB3L1,
CRELD1, CRIPT, CRKL, CRLS1, CROT, CSF1, CSNK1G3, CSRNP3, CTDSPL2, CTNNA3, CTNNAL1, CTNNB1, CTNND2, CTR9, CTSA, CTTNBP2, CUL3, CUL7, CYBC1, CYP51A1, CYRIB, DAAM1, DBN1, DBT, DCAF7,
DCLRE1A, DCP1A, DCTD, DCTN2, DCTPP1, DDX17, DDX39B, DDX41, DDX5, DENND11, DESI2, DGKH, DHCR24, DHRS3, DICER1, DIP2A, DIP2B, DKK1, DLG1, DLGAP1, DLL4, DMD, DMWD, DMXL1, DNAAF9,
DNAJA1, DNAJC10, DNER, DOCK1, DOCK9, DOP1A, DPY19L3, DPYSL2, DPYSL3, DYNC1H1, DYNC1LI1, E2F4, EDIL3, EFCAB14, EFEMP1, EFTUD2, EHMT1, EI24, EIF3D, EIF3H, EIF4B, EIF4G2, EIF5B, EIF6, ELL2,
ELMOD1, EMP1, EMSY, ENC1, ENSG00000197991, ENSG00000198211, ENSG00000250644, ENSG00000256206, ENSG00000261582, ENSG00000262526, ENSG00000266997, ENSG00000267228, ENSG00000267618, ENSG00000283321, ENSG00000285238, ENSG00000285245, ENSG00000285283, ENSG00000285505, ENSG00000286235, ENSG00000288520, ENSG00000288550, ENSG00000288564, ENSG00000288894, ENSG00000289027, ENSG00000289694,
EP300, EPB41L3, EPC2, EPG5, EPHA4, EPHB1, ERBB2, ERG28, ERH, ERLIN1, EVI5L, EXOC6, EXOC6B, EZH2, F2RL1, FAM120C, FAM135A, FAM169A, FANCI, FAR2, FAT1, FBLN5, FBN1, FBXO11, FBXO3,
FBXW4, FBXW5, FHL2, FLII, FLNA, FN1, FNDC3B, FNIP1, FOXO3, FOXP1, FOXP2, FOXRED2, FRMD4A, FRMD5, FRMPD3, FRYL, FUBP1, FUCA2, FURIN, GABARAP, GAD1, GALNT1, GALNT3, GAPVD1, GART,
GBA1, GCC2, GEM, GEMIN4, GET3, GGA3, GGNBP2, GLCCI1, GLTP, GNA13, GNAI2, GNAQ, GNL1, GNL3L, GPATCH8, GPCPD1, GPM6B, GPR21, GPR37, GPR85, GPRC5A, GPS1, GRAMD1B, GRHPR, GSTM4,
GTF2A1, GTF2B, GTF2H3, GTF3C2, H2AC11, H4C1, HACD3, HAUS6, HDAC6, HERC2, HIPK1, HIPK3, HIRA, HIVEP2, HNRNPAB, HNRNPR, HS3ST5, HSP90AB1, HSPA12A, HSPA13, HSPA4L, HSPA9, HSPB3, HUWE1, HYCC2,
IARS1, ICMT, IER3IP1, IFITM10, IGBP1, IGF2BP1, IL6ST, ILKAP, IMMT, ING4, INTS6, IPO8, IRF2, ITFG1, ITGA1, ITGA2, ITGB4, ITGB8, ITSN2, JAZF1, JMY, KAT5, KAT6A, KBTBD2, KBTBD3,
KCND2, KDELR1, KDM2A, KDM3A, KDM3B, KDM5B, KDM6B, KIAA1217, KIAA1549L, KLF7, KLF9, KLHL11, KLHL20, KLHL22, KLHL9, KMT2A, KMT2C, KNL1, LAMP1, LAMP2, LATS1, LBR, LENG1, LGR4, LHFPL2,
LIMA1, LIMCH1, LIPT1, LIX1L, LMBRD2, LMCD1, LOC128031835, LONP1, LONRF1, LPCAT2, LPCAT3, LPIN2, LPXN, LRP12, LRRC7, LRRC8A, LRRN3, LRWD1, LUC7L3, LYPD6, LZTFL1, MACIR, MADD, MAGI1, MAML1,
MAN1A2, MAN2A1, MAN2B1, MAP1B, MAP2, MAP2K1, MAP2K4, MAP3K7, MAP3K9, MAPK10, MAPK1IP1L, MAPK3, MAPK6, MAPKAP1, MAPRE1, MARCHF1, MARCHF6, MARCHF7, MARCKSL1, MARF1, MARK2, MARK3, MAST1, MAT2B, MATR3,
MBD2, MCM3AP, MCM7, MDGA2, MDM4, MECOM, MED14, MED8, MEMO1, MEST, MET, METTL3, METTL9, MFF, MFHAS1, MFN2, MGA, MIA3, MICU2, MICU3, MID1IP1, MIDEAS, MIGA2, MINPP1, MIS18BP1,
MKKS, MLF2, MMP16, MMS19, MN1, MOB1A, MON2, MRM3, MRPL22, MRPS15, MSANTD3-TMEFF1, MSANTD7, MSH2, MT-CYB, MTF2, MTMR12, MYBPC3, MYCBP2, MYO5A, MYO9B, NAA25, NANS, NAPB, NAV2, NCAM1,
NCAPG, NCKAP1, NCOA3, NDFIP1, NDRG2, NECAP1, NEDD8, NEIL2, NEMF, NFAT5, NFATC2IP, NFE2L1, NFIA, NHLRC2, NHSL1, NHSL3, NIPBL, NISCH, NKRF, NLGN2, NNT, NOP56, NOVA1, NPTX2, NR3C1,
NR4A2, NRN1, NRXN3, NSMCE1, NSUN5, NT5E, NTN1, NUP153, NUP155, NUP160, NUP188, NUP205, NUP98, ODC1, OGT, OSBPL10, OSBPL11, OSBPL8, OSTF1, OXA1L, OXR1, PAK1, PALLD, PANK3, PARD6A,
PARD6B, PBX1, PCDH1, PCDH20, PCDH7, PCF11, PCGF3, PCNP, PCSK9, PDCD4, PDCD6IP, PDE12, PDE1B, PDE4B, PDHX, PDIA6, PDS5A, PEA15, PEDS1, PEDS1-UBE2V1, PEG10, PGD, PGGT1B, PGK1, PHAF1,
PHF6, PI4KB, PIGT, PIK3R4, PIKFYVE, PIP4P1, PKN2, PLAG1, PLD3, PLPP1, PLPP5, PLXDC2, PLXNA2, PLXNA4, PNN, PNPLA2, PNPLA6, PODXL, POFUT3, POGZ, POLG, POM121C, POU3F3, PPIG, PPME1,
PPP1CB, PPP1CC, PPP1R12A, PPP2CA, PPP2R5B, PRICKLE2, PRKAA1, PRKACB, PRKAG2, PRKCA, PRMT9, PROS1, PRP4K, PRPF4, PRPF6, PRPF8, PSKH1, PSMA1, PSMB5, PSMC2, PSMC3, PSMD4, PSME3, PTEN, PTPRG,
PURA, PYGB, QARS1, QKI, RAB3GAP1, RAB6A, RABGAP1, RAI1, RALA, RALGDS, RALGPS2, RAMAC, RANGAP1, RAPGEF2, RAPSN, RASA2, RBBP4, RBFOX1, RBM12, RBM15, RBM15B, RC3H1, RCAN1, RCN1, REEP5,
RELCH, REPS1, REPS2, REV3L, RFFL, RICTOR, RIT1, RNF11, RNF149, RNMT, RPL11, RPL29, RPN2, RPS3A, RPS6KA3, RPS6KB1, RPSA, RRAGA, RSBN1, RSPRY1, RTF1, RUNX1T1, RXRB, RYBP, SACM1L,
SAMD4A, SAP130, SAR1A, SBF2, SCAMP4, SCD, SCG2, SCN1A, SCN2A, SCN2B, SCN8A, SCOC, SDC3, SDCBP, SEC24A, SEC31A, SEL1L3, SELENOF, SENP6, SEPHS1, SEPTIN7, SERPINE1, SERTAD3, SESN2, SET,
SETX, SF3A3, SGTB, SHMT2, SHOC2, SIN3A, SKIC8, SLA, SLC11A2, SLC12A5, SLC19A2, SLC20A1, SLC20A2, SLC25A25, SLC25A38, SLC30A6, SLC30A7, SLC35G2, SLC38A1, SLC39A10, SLC41A2, SLC48A1, SLC4A7, SLC9A1, SLIT2,
SLITRK2, SMAD2, SMAD5, SMAD7, SMARCC1, SMARCC2, SMC6, SMG1, SMG5, SMIM13, SMOC1, SMURF2, SNRPA, SNX2, SORL1, SOX4, SOX9, SP4, SPECC1L, SPECC1L-ADORA2A, SPIRE1, SPRED1, SPRED2, SPRY1, SPRY4,
SPTLC2, SPTSSB, SRGAP1, SRP54, SRPK1, SRPRA, SRSF11, SRSF2, SS18L1, SSBP2, SSH2, ST6GAL1, ST8SIA4, STMN2, STRAP, STRN, STT3A, STT3B, STX12, SUPT16H, SUPT5H, SUZ12, SYNCRIP, SYNE1, SYNGAP1,
SYNGR1, SYNJ1, SYT1, SYT11, SYT9, SZT2, TAF3, TAMM41, TAOK1, TAOK3, TBC1D23, TBL1XR1, TCF7L2, TENM1, TENM2, TENT2, TEX10, TFAM, TFDP1, TGIF1, TGM2, THAP12, THBS1, THBS2, THUMPD2,
TJP1, TLN2, TM4SF1, TM9SF3, TMC7, TMEFF1, TMEM106B, TMEM126B, TMEM178B, TMEM181, TMEM185A, TMEM200A, TMEM243, TMEM33, TMEM59L, TMEM67, TMEM87A, TMEM8B, TMPO, TMSB10, TMSB4X, TNC, TNFAIP3, TNKS2, TNPO1,
TNPO3, TOB1, TOMM70, TOX3, TPBG, TPD52L2, TPI1, TPR, TRAM2, TRAPPC13, TRERF1, TRIP12, TRMT1L, TRRAP, TSLP, TSPAN17, TSPYL5, TTC1, TTC17, TTC39C, TTN, TUBGCP3, TXLNG, TXNL1, TXNL4B,
TYRO3, UBA2, UBAP2L, UBE2H, UBE2N, UBE2Q1, UBE2V1, UBE2Z, UBR3, UBR4, UBR5, UBTD2, UGCG, UHMK1, ULK2, URI1, UROS, USP16, USP19, USP22, USP33, USP34, USP48, USP54, USP7,
USP9X, UTY, VEZF1, VPS11, VPS35, VWA8, WDFY3, WDR1, WDR62, WDR77, WEE1, WIPF1, WLS, WNK2, WSB2, WWTR1, XK, XPOT, YIF1B, YIPF6, YJU2, YLPM1, YPEL5, YTHDF3, YWHAZ,
ZBTB34, ZBTB5, ZC3H14, ZC3H7B, ZDHHC16, ZDHHC7, ZFAND3, ZFHX4, ZHX1, ZIC2, ZMPSTE24, ZMYM2, ZNF106, ZNF148, ZNF230, ZNF281, ZNF292, ZNF426, ZNF446, ZNF507, ZNF536, ZNF608, ZNF639, ZNRF2, ZPR1,
ZSWIM6, ZSWIM8, ZZEF1

Targets supported by HITS-CLIP, Microarrays (5):
- E2F3 (E2F transcription factor 3)
- E2F7 (E2F transcription factor 7)
- CCNB1 (cyclin B1)
- KIF20A (kinesin family member 20A)
- NCEH1 (neutral cholesterol ester hydrolase 1)

Targets supported by HITS-CLIP, PAR-CLIP (123):
ACTB ADNP AEBP2 AKT2 ANKHD1-EIF4EBP3 ANKRD52 API5 APLP2 APP ARID5B ARPP19 ATP1A1 AXL BLTP2 C5orf24 CAMTA2 CAPZB CASKIN2 CASZ1 CDC27 CHD4 CHD8 CIT COPA CREBBP
CRIM1 DEK ENAH ESPL1 ESYT2 EXTL3 FAM219A FAT4 FEM1B FERMT2 FHOD1 FLNC FMNL2 FOXK2 FRS2 FZD5 GATAD2B GLG1 GMFB GPD2 GPI HDLBP HECTD4 HIPK2 HNRNPUL1
HSPA1B IQGAP1 ITPR3 KDM6A KIF5B KPNB1 LARP1 LASP1 LNPEP LPP LRP1 LRRC58 MACF1 MAPKBP1 MBD6 MED13 MED13L MEF2A MINK1 MLEC MPRIP MTCL2 MTSS2 MYH9 MYLIP
NAV1 NBAS NDST1 NF1 NFIC NOL4L NR6A1 NUP214 OGA PATL1 PIAS1 PLEC PPP4R3A PTPN23 PTPN4 RAC1 RNF145 SCAMP3 SCYL1 SDHA SECISBP2L SERPINE2 SETD2 SETD5 SLC25A44
SLC30A4 SOCS5 SORT1 SRRM2 STC1 TANC2 TARDBP TFG TLN1 TMUB1 TNRC6B TSKU UBA1 VEGFA VKORC1L1 VPS39 WASF1 YY1AP1 ZBTB18 ZFR ZMYND11 ZNF207 ZNF827

Targets supported by Luciferase Reporter Assay (5):
- PDGFRA (platelet derived growth factor receptor alpha)
- YY1 (YY1 transcription factor)
- SNAI1 (snail family transcriptional repressor 1)
- HNF4A (hepatocyte nuclear factor 4 alpha)
- GALNT7 (polypeptide N-acetylgalactosaminyltransferase 7)

Targets supported by Luciferase Reporter Assay, PAR-CLIP (1):
- NOTCH1 (notch receptor 1)

Targets supported by Luciferase Reporter Assay, PAR-CLIP, TRAP, Western Blot, qPCR (1):
MYC

Targets supported by Luciferase Reporter Assay, Western Blot (1):
PDGFRB

Targets supported by Luciferase Reporter Assay, Western Blot, qPCR (2):
UNG, ZAP70

Targets supported by Microarrays (79):
- TPX2 (TPX2 microtubule nucleation factor)
- DLGAP5 (DLG associated protein 5)
- CRCT1 (cysteine rich C-terminal 1)
- CYP4F11 (cytochrome P450 family 4 subfamily F member 11)
- H2BC14 (H2B clustered histone 14)
- ASB9 (ankyrin repeat and SOCS box containing 9)
- CENPW (centromere protein W)
- MLLT11 (MLLT11 transcription factor 7 cofactor)
- RASGRP4 (RAS guanyl releasing protein 4)
- TRIB3 (tribbles pseudokinase 3)
- CDKN3 (cyclin dependent kinase inhibitor 3)
- NUF2 (NUF2 component of NDC80 kinetochore complex)
- CENPK (centromere protein K)
- HAS2 (hyaluronan synthase 2)
- CDC6 (cell division cycle 6)
- RHOF (ras homolog family member F, filopodia associated)
- AREG (amphiregulin)
- H3C7 (H3 clustered histone 7)
- ASPM (assembly factor for spindle microtubules)
- H3C1 (H3 clustered histone 1)
- OR13D1 (olfactory receptor family 13 subfamily D member 1)
- CDC25A (cell division cycle 25A)
- KIR3DX1 (killer cell immunoglobulin like receptor, three Ig domains X1 (pseudogene))
- DIAPH3 (diaphanous related formin 3)
- SHCBP1 (SHC binding and spindle associated 1)
- ARHGAP11A (Rho GTPase activating protein 11A)
- BUB1 (BUB1 mitotic checkpoint serine/threonine kinase)
- CDK1 (cyclin dependent kinase 1)
- ICOS (inducible T cell costimulator)
- DUSP4 (dual specificity phosphatase 4)
- KPNA7 (karyopherin subunit alpha 7)
- CENPI (centromere protein I)
- TTK (TTK protein kinase)
- OR51A4 (olfactory receptor family 51 subfamily A member 4)
- OR51A7 (olfactory receptor family 51 subfamily A member 7)
- SLC25A21 (solute carrier family 25 member 21)
- C19orf18 (chromosome 19 open reading frame 18)
- LRRIQ4 (leucine rich repeats and IQ motif containing 4)
- TRIP13 (thyroid hormone receptor interactor 13)
- EXO1 (exonuclease 1)
- SPC25 (SPC25 component of NDC80 kinetochore complex)
- CDC20 (cell division cycle 20)
- GKN2 (gastrokine 2)
- UCHL1 (ubiquitin C-terminal hydrolase L1)
- OLAH (oleoyl-ACP hydrolase)
- CCNB2 (cyclin B2)
- ARHGDIB (Rho GDP dissociation inhibitor beta)
- H1-5 (H1.5 linker histone, cluster member)
- KIF4A (kinesin family member 4A)
- VGLL3 (vestigial like family member 3)
- PBK (PDZ binding kinase)
- OR11A1 (olfactory receptor family 11 subfamily A member 1)
- GINS2 (GINS complex subunit 2)
- CPSF4L (cleavage and polyadenylation specific factor 4 like)
- ZNF578 (zinc finger protein 578)
- PLK1 (polo like kinase 1)
- RAD51AP1 (RAD51 associated protein 1)
- CIP2A (cellular inhibitor of PP2A)
- RRM2 (ribonucleotide reductase regulatory subunit M2)
- PRC1 (protein regulator of cytokinesis 1)
- KIF20B (kinesin family member 20B)
- DEPDC1 (DEP domain containing 1)
- DTL (denticleless E3 ubiquitin protein ligase adapter)
- PLK4 (polo like kinase 4)
- MKI67 (marker of proliferation Ki-67)
- SKA3 (spindle and kinetochore associated complex subunit 3)
- HELLS (helicase, lymphoid specific)
- DTNA (dystrobrevin alpha)
- FAM111B (FAM111 trypsin like peptidase B)
- LYZL1 (lysozyme like 1)
- ORC1 (origin recognition complex subunit 1)
- SLFN11 (schlafen family member 11)
- PDGFB (platelet derived growth factor subunit B)
- TMEM156 (transmembrane protein 156)
- TOP2A (DNA topoisomerase II alpha)
- COL11A2 (collagen type XI alpha 2 chain)
- GPR171 (G protein-coupled receptor 171)
- PRR11 (proline rich 11)
- NOSTRIN (nitric oxide synthase trafficking)

Targets supported by Microarrays, PAR-CLIP (5):
- CENPF (centromere protein F)
- CEP55 (centrosomal protein 55)
- RAB3B (RAB3B, member RAS oncogene family)
- SPAG5 (sperm associated antigen 5)
- ZWINT (ZW10 interacting kinetochore protein)

Targets supported by PAR-CLIP (471):
PON2, RBPMS, SUCLG2, HIVEP1, WIZ, MAPK13, PPP2R2A, RNF213, PPRC1, MAPKAPK2, MTAP, MISO1, SIPA1L3, DDX3X, TADA2B, NSD1, TP53BP2, NEO1, FBRSL1, MTCL1, CCN2, WBP1L, DNAJB1, EPRS1, MAP4,
KRT81, CD74, SLC35E4, AP1B1, NCOA2, GCN1, DNAJB12, MYD88, NMT1, VAMP2, EHD2, ARAP1, MACROH2A1, SAMD8, ABCF3, NCOA6, SPTAN1, CABIN1, DPM2, KLHL15, NPTX1, ZNF644, FRAS1, TLCD3A, NDUFAF3,
LTBP3, SLC1A5, CAPN1, TNS3, KIF13B, RNF115, EIF4G1, NRG2, CASC3, MPP2, VCPIP1, CTXN1, TFAP2A, PHC2, ATP6AP2, BMP1, TRIM28, FOXA1, SPNS1, FTSJ3, BMP2K, HCFC1, TBC1D14, PHB1, KRT80,
SQSTM1, JAG2, PXN, STX16, NPM3, OGDH, PTPN14, TMEM201, BCL3, CLPB, RREB1, ELAVL1, MAP2K7, SLC2A1, SLC6A6, TFB2M, ZDBF2, STAU1, HMGA1, PRRC2A, ARNT, TEX2, MEGF9, CREBZF, SHC1,
GNG12, PPP2CB, OGFOD1, WDR81, SOX13, CDK16, AEN, CEBPB, GM2A, TPGS2, IGF2R, SEC24C, TRIOBP, USF2, TECR, ATP8B3, PIEZO1, PARP1, VMA21, EEF2, STEAP3, FAM168B, ZFYVE26, NR4A1, TOB2,
SACS, EDRF1, TADA3, ABR, SPEN, RPS6KA4, POLR1D, SRCAP, IRAK1, CEP170B, BTN2A1, MRPL30, NOPCHAP1, CNOT12, RRN3, ITGAV, SYN2, UPK3B, ECE1, ZMYND8, URM1, DDHD1, MTOR, RPL8, DNMT1,
FMR1, AKAP1, TMED10, ILF3, KLF16, TBC1D9, ADRB1, SHANK2, KIAA2013, SPINT2, CLUH, SF3B3, MTPN, WDR27, TBC1D10B, HSPG2, MLXIP, KHSRP, NCOR2, FBXL19, SNX11, MED15, SEC61A1, SCAF4, GSK3A,
ZNF318, SETD1B, PLAA, AMMECR1L, ARL6IP4, ZFP64, SMG9, NOL10, SMARCA2, GALNT2, RRM1, ANP32E, SIL1, RUNX1, RGP1, GNPTAB, PREPL, LMNB2, SEMA4B, R3HDM2, GSK3B, ZNF444, AP1S1, GTF3C1, MEF2D,
LETM1, TNRC6A, FIGN, STOML2, TEP1, NAT10, FIP1L1, CRTC1, CSNK1D, HPCAL1, THAP7, ATPAF1, SHISAL1, FBRS, ETF1, CUL4B, FNTB, FOXJ2, AP1M1, TP53, MYEOV, TULP4, SNX33, SAMD1, UHRF1,
PYCR3, AGRN, RAB6B, RAPH1, THRA, WAC, ASXL2, SP1, NUP35, ATP5MC1, ZNF609, ZSWIM9, NANOS1, SEMA7A, WFS1, NCAPH2, SYNPO, CLDN12, ABHD14B, GIT2, TSPAN14, LAMC1, CAP2, SKIL, DNAJC9,
RAB5B, NSMAF, MYO1C, VAT1, INTS3, SLC25A3, DROSHA, ZNF385D, CRK, TRAF7, DARS2, BNIP2, SAV1, SERTM1, IGFBP4, SARAF, HOXB8, DPAGT1, ITM2B, GAREM2, SPCS3, USP1, PCNX3, CNOT9, ADAM15,
LMTK2, ANGEL1, TCTN3, SOX12, BICD1, CLCF1, LUC7L2, FADS2, MNT, RNF111, STX3, FOXN3, CUX1, PML, BTG2, MYO1E, PSMD11, CHD3, H6PD, CCDC6, BCOR, TUBA1A, POLR1A, BAG6, LLGL2,
LRBA, UNC13B, FLOT2, RBFOX2, BCKDK, CKB, OSBP, GIPC1, SLC38A7, NUP210, CERS2, PLXNA1, MRFAP1, RTN4, MAST4, SLC7A1, SYMPK, MCM4, POLR2A, EVI5, DAB2IP, PDIA4, PRRC2C, PDLIM7, SLC41A1,
TXNRD1, CSMD1, LAPTM4A, GSE1, TUT1, MOGS, BRD2, PLCD3, SPINT1, TMEM184A, B4GALT1, ASB8, MARK4, ZNF619, DVL1, WNK1, HTT, HMGXB3, NUCB1, ZNF283, DLG5, MTA2, RHBDF2, SF1, AHCYL2,
HECTD1, EP400, CTTNBP2NL, H2AZ2, STK38L, LRP5, PICALM, TAF10, SESN1, DIRAS1, CTNNA1, FAM193A, ZYX, ABHD8, H2BC17, VPS26B, FBL, ANXA11, RUSF1, R3HDM1, ITGA3, AMOTL2, ZNF8, C21orf91, MCU,
CSNK1G1, ATF7IP, YTHDF1, ALAS1, ZNF316, B4GALNT3, MYO10, ARF1, SLC35A4, MED1, PHACTR4, DIAPH1, ESYT1, TUBB, VSIG10, ANKRD11, NPLOC4, NDUFS8, ADCY1, CDKN2A, EFHD2, RPL27, DAG1, MYSM1, RFX7,
BTBD2, OSBPL3, AGAP1, TUFM, KCTD1, RUSC1, ATP6V1E1, AGBL5, CHD6, ZNF512B, D2HGDH, NDUFV1, SNUPN, FBXL12, CLTC, CBL, GBE1, MGAT5B, AKT1S1, GAPDH, ICE1, SLC4A2, PSMD6, TPP1, CD276,
SLC39A14, LCOR, AP2S1, GPC1, CNTNAP1, SLC50A1, RPL38, TMUB2, LARGE2, BAMBI, BCL9, ZBED6, ADAMTSL4, ANKIB1, NCOA1, MT-CO3, RAPGEF1, CTNND1, ZNF626, NOC2L, EPOR, PER1, TRNP1, GRB2, EDEM1,
H2AC6, SLCO4A1, RXRA, F11R, PCBP2, DDX24, EHMT2, NACA, NDRG1, SOS2, DPF2, PSMD1, CDC37, MGRN1, SCARB1, PDXK, NFRKB, UBE3B, YEATS2, TMF1, HECTD3
